Organism: Danio rerio
Source: Gene Ontology annotations
Aspect: molecular function
Evidence codes: ISS sequence or structural similarity

Genes annotated directly (1):
- slc39a9 (solute carrier family 39 member 9): enables, ISS

GO term: androgen binding
Binding to an androgen, a male sex hormone.
Identifier: GO:0005497
Parent terms: is a hormone binding
